# pituitary-dependent Cushing's disease

Organism: Rattus norvegicus
Source: Rat Genome Database disease ontology annotations
Evidence codes: ISO sequence orthology; ISS sequence or structural similarity

A disease of the PITUITARY GLAND characterized by the excess amount of ADRENOCORTICOTROPIC HORMONE secreted. This leads to hypersecretion of cortisol (HYDROCORTISONE) by the ADRENAL GLANDS resulting in CUSHING SYNDROME.

Genes annotated directly (5):
- Aip (AHR interacting HSP90 co-chaperone): ISO from ClinVar PMID:17360484
- Pomc (proopiomelanocortin): ISO from CTD PMID:16809932
- Pparg (peroxisome proliferator-activated receptor gamma): ISO from CTD PMID:16809932
- Scg5 (secretogranin V): ISS from MouseDO
- Usp8 (ubiquitin specific peptidase 8): ISO from ClinVar; ISO from CTD PMID:25485838

Identifier: DOID:3946
Synonyms: Cushing disease; inappropriate ACTH secretion syndrome; Inappropriate Adrenocorticotropic Hormone Secretion; overproduction of ACTH; Pituitary ACTH Hypersecretion; Pituitary Cushing Disease
Parent terms: is a hyperpituitarism
